Organism: Homo sapiens
Source: miEAA, miRTarBase mature

microRNAs (13):
hsa-let-7b-5p hsa-miR-10a-5p hsa-miR-16-5p hsa-miR-185-5p hsa-miR-193b-3p hsa-miR-222-3p hsa-miR-296-3p hsa-miR-339-5p hsa-miR-484 hsa-miR-505-5p hsa-miR-541-5p hsa-miR-615-3p hsa-miR-92a-3p

microRNA set: MARS
